microRNA set: CCGAAGA
Species: Homo sapiens
Database: miEAA, miRBase Seed family mature

microRNAs (1):
- hsa-miR-4671-5p
